GO term: procollagen glucosyltransferase activity
Species: Sus scrofa
Database: Gene Ontology annotations
Description: Catalysis of the reaction: UDP-glucose + 5-(D-galactosyloxy)-L-lysine-procollagen = UDP + 1,2-D-glucosyl-5-D-(galactosyloxy)-L-lysine-procollagen.
Identifier: GO:0033823
Parent terms: is a glucosyltransferase activity; is a catalytic activity, acting on a protein
Aspect: molecular function
Evidence codes: IBA biological aspect of ancestor

Genes annotated directly (1):
- PLOD3 (procollagen-lysine,2-oxoglutarate 5-dioxygenase 3): enables, IBA
